Organism: Homo sapiens
Source: Harmonizome dataset DISEASES Text-mining Gene-Disease Association Evidence Scores
Set type: disease
Association: gene-disease associations from automated text-mining of biomedical literature
Measurement: association by text-mining

Genes (112):
PCDHB7, TMEM207, SERPINC1, MGAM, ENKUR, SPIN4, APEH, EDF1, F2, PGF, F5, DBNL, MTHFR, KAT8, GOT1, ALB, FLT1, THBD, GOT2, F3, AQP11, CDK11A, EPHX1, PROS1, BEX1,
BEX2, TFPI2, NEGR1, ARSI, DACT3, AQP4, KLHL21, HPD, TTC34, EDN1, NDUFS3, EXOSC4, GABRA1, ACE, PPBP, GRB2, SERPINH1, GRIN2C, CCDC27, TNFRSF18, DCTD, SAMD11, FERMT1, LEPR, SHD,
AQP7, LGALS13, AQP8, POU3F4, LIG3, PER1, NDUFS4, XRCC6, CUTA, FN1, PLG, ANG, CSH1, CSH2, APOH, POSTN, GPT, PRDM2, RGS2, REN, ACSL1, AGT, PIGF, CAT, TNFRSF25,
PLAT, BBS1, HP, POMC, CLDN16, SERPINA12, HPR, LRBA, ACOT7, ASPH, FGR, LEP, ADAM12, GPX5, GPX4, AGTR1, GPX1, NOS3, SLC8A1, KCNAB2, CPN1, AQP5, MMP8, HSPA9, F8,
ARL6IP5, RER1, SERPINF2, IL31RA, AQP3, GNB3, POU2F3, SOD2, SERPINE1, CDKN2A, INS, UTS2

Set: eclampsia
A pre-eclampsia characterized by the presence of seizures. (Human Disease Ontology, DOID_13593)
